Organism: Macaca mulatta
Source: Gene Ontology annotations
Aspect: molecular function
Evidence codes: IBA biological aspect of ancestor; IEA electronic annotation

Genes annotated directly (3):
- NXN (nucleoredoxin): enables, IEA
- PGK1 (phosphoglycerate kinase 1): enables, IEA
- TXNDC17 (thioredoxin domain containing 17): enables, IBA; IEA

Further genes annotated to more specific terms (4):
TXNRD2, TXNRD3, SELENOT, TXNRD1

GO term: protein-disulfide reductase [NAD(P)H] activity
Catalysis of the reaction: protein-dithiol + NAD(P)+ = protein-disulfide + NAD(P)H + H+.
Identifier: GO:0047134
Synonyms: protein disulfide reductase (NAD(P)H) activity; protein-disulfide reductase (NAD(P)) activity
Parent terms: is a protein-disulfide reductase activity; is a oxidoreductase activity, acting on a sulfur group of donors, NAD(P) as acceptor
Child terms with annotated genes: thioredoxin-disulfide reductase (NADPH) activity (5)
